negative regulation of meiotic nuclear division
Mus musculus, Gene Ontology annotations

Any process that stops, prevents, or reduces the frequency, rate or extent of meiosis.

Identifier: GO:0045835
Synonyms: down regulation of meiosis; down-regulation of meiosis; downregulation of meiosis; negative regulation of meiosis
Parent terms: is a negative regulation of cell cycle process; is a regulation of meiotic nuclear division; is a negative regulation of meiotic cell cycle; is a negative regulation of nuclear division
Regulates: negatively regulates meiotic nuclear division
Child terms with annotated genes: meiotic recombination checkpoint signaling (5)
Aspect: biological process
Evidence codes: IBA biological aspect of ancestor; IDA direct assay; IEA electronic annotation; IGI genetic interaction; IMP mutant phenotype

Genes annotated directly (8):
- Rps6ka2 (ribosomal protein S6 kinase A2): acts upstream of or within, IDA PMID:15526037
- Fbxo43 (F-box protein 43): acts upstream of or within, IMP (negatively regulates meiotic nuclear division) PMID:16456547; IMP (negatively regulates meiotic nuclear division) PMID:16966421; IGI with Mos (negatively regulates meiotic nuclear division) PMID:20724447 | involved in, IEA; IBA
- Fbxo5 (F-box protein 5): acts upstream of or within, IDA PMID:15526037 | involved in, IEA; IBA
- Lif (leukemia inhibitory factor): acts upstream of or within, IDA (negatively regulates meiotic nuclear division) PMID:11203703
- Obox4 (oocyte specific homeobox 4): acts upstream of or within, IMP PMID:20154267
- Dmrt1 (doublesex and mab-3 related transcription factor 1): involved in, IMP PMID:20951351
- Nanos2 (nanos C2HC-type zinc finger 2): involved in, IMP PMID:18281459
- Osm (oncostatin M): acts upstream of or within, IDA (negatively regulates meiotic nuclear division) PMID:11203703

Further genes annotated to more specific terms (5):
Hormad1, Trip13, Rad1, Hormad2, Zfy2
